Cell type: Stellate cell, Liver, Liver Fibrosis
Species: Mus musculus
Database: CellMarker 2.0
Cell Ontology: CL:0002410
Papers: Single-Cell Transcriptomic Analysis Reveals a Hepatic Stellate Cell-Activation Roadmap and Myofibroblast Origin During Liver Fibrosis in Mice. Hepatology (Baltimore, Md.) 2021 (PMID 34089528)
Tissue: Liver
Condition: Liver Fibrosis

Marker genes (5):
- Lrat (lecithin-retinol acyltransferase (phosphatidylcholine-retinol-O-acyltransferase)): experiment (PMID 34089528)
- Rgs5 (regulator of G-protein signaling 5): experiment (PMID 34089528)
- Lrat1: experiment (PMID 34089528)
- Desmin: experiment (PMID 34089528)
- Pdgfrb (platelet derived growth factor receptor, beta polypeptide): experiment (PMID 34089528)
